Organism: Homo sapiens
Source: ChEA3, ARCHS4 co-expression library
Content: the 300 genes whose expression follows the factor's most closely across public RNA-seq samples

Co-expressed genes (300):
GIPC1, LSR, SACK1H, NHSL3, NACC1, SLC25A10, SCRIB, PPP1R14B, TRIM28, EPS8L2, DVL1, ARHGEF16, OR5F1, PTPRF, MGAT4B, PLCB3, BCAR1, PKP3, TRAF7, SLC2A4RG, HDGF, LRP5, NECTIN2, SAPCD2, PTPRH,
CLUH, NELFB, VWA1, EPHB4, RPL8, HNRNPAB, CNOT12, TPRN, SLC4A2, OR5F2P, CEP170B, B4GALT2, ATAD3A, ESRRA, LMNB2, GNA11, AHCY, ZNF787, SIX5, MMP15, ZNF598, AGRN, TJP3, VARS1, FBXL19,
LAMA5, PPP1R16A, ISOC2, MRPL12, CENPB, INTS1, CAMSAP3, SLC25A1, TMEM54, REPIN1, TEAD3, DAG1, PYCR1, TRIP6, AKT1S1, JUP, UBE2M, ERF, CLDN7, U2AF2, PPDPF, POLRMT, SCAF1, JPT2, LZTS2,
SH3GL1, FSCN1, IRAK1, MAZ, ST14, SPINT1, ESRP2, TRAF4, CDC42EP1, SREBF1, NCLN, PIK3R2, SLC52A2, PLXNB2, MYH14, MYO1C, NIBAN2, MTA1, ZNF219, DUS1L, UBE2S, NT5DC2, PTPA, ACTN4, PCDH1,
PACSIN3, PRKCSH, TTLL12, PTPRU, SERINC2, ZNF768, PPP1R26, CDC42BPG, EIF4G1, ICMT, ECI1, FBRSL1, PSMD3, ZNF358, MYBL2, COL18A1, FASN, AP1S1, BOP1, P4HB, DYNC2I2, MISP, DDX54, PAK4, BSG,
AP3D1, RECQL4, CLDN3, PRPF19, CGN, ADAM15, PKMYT1, EIF5A, MEX3D, INF2, PTMS, TEAD2, ELMO3, LRFN4, ZNF205, CPTP, BAIAP2L1, KRT19, KDELR1, MOGS, EIF3B, RPS2, PTGES2, CHPF, TEAD4,
DAZAP1, FKBP4, LRRC59, CORO1B, LONP1, ENTR1, KIAA2013, PTOV1, NME2, CDC42BPB, SMARCA4, H2AX, GANAB, WDR5, SLC27A4, MAP2K2, ASS1, SSH3, MRPS34, EEF2, TST, CAPN15, NOC2L, PGAP6, BAG6,
DAB2IP, CDK16, CBLC, SLC6A8, RBBP8NL, RAB25, TRAP1, STRN4, NHERF2, ZMYND19, RCC2, GCN1, SERPINH1, SLC1A5, UPF1, SSRP1, SLC39A1, LSM4, SLC39A7, SEMA3F, RPS10, EDF1, B3GNT3, KIF1C, HMGA1,
TENT5B, KRT18, IRF2BP1, GOLGA2P7, HNRNPL, IPO4, EIF3C, EPN1, AURKAIP1, CANT1, USP5, SRM, SAMD1, SMG5, THOP1, CARM1, NME4, AP1M2, PCYT2, SDF4, RPL7A, BTBD2, HDLBP, CD151, YKT6,
MLLT1, EPS8L1, SMO, RHBDF1, MLEC, MBD3, PCGF2, PCNX3, CAPN1, RPL12, TKT, PRSS8, MDK, OBSL1, FKBP10, TMEM141, FGFR4, SHB, PES1, TUFM, CDC42EP5, RHOD, POLD1, SOX12, RCC1L,
RRBP1, NPM3, CYC1, GNB2, PKN3, LRP3, ARHGAP39, NAT14, ZNF512B, TELO2, DAPK3, PRR12, PHB1, ABL1, RAD23B, REEP6, AKT1, CPSF1, PDIA4, MYBBP1A, PLXNB1, ALYREF, TMEM259, ARFGAP1, BCL2L12,
TMEM132A, RANGAP1, HSPBP1, SENP3, AGPAT2, PRMT1, SYDE1, FAM234A, CTNNA1, B2M, NFE2L1, STARD10, RNF187, TCF3, CDT1, EPHA2, BCL9L, WIZ, PLXNA1, SLC33A2, UBA1, RPSA, CAPNS1, TUBB4B, CASKIN2

Transcription factor: NR2F6 (nuclear receptor subfamily 2 group F member 6)
